CDK1 human kinase ARCHS4 coexpression
Homo sapiens, Enrichr library ARCHS4 Kinases Coexp

Set type: genes whose expression correlates most with the named gene across public RNA-seq samples
Resource: http://amp.pharm.mssm.edu/archs4

Genes (299):
SUV39H2, CCT5, PRIM2, CCT3, CTPS1, HMGN2, SKA2, MELK, RAD54L, CDCA3, BARD1, NME1, TMPO, NUP205, FOXM1, NUP50, H2AZ1, MTFR2, CDCA4, KIF4A, DNA2, TIMELESS, BRCA1, NEMP1, RFC4,
FANCI, KIF14, BZW1, PRR11, TCP1, MASTL, RFC3, ILF2, PSMD12, CDCA8, DHFRP1, CALM2, SMC4, C5orf34, ZNF146, BLM, RUMY3, RAD51AP1, CENPU, TRIP13, HNRNPA2B1, C18orf54, SGO1, SKP2, CDC45,
NCAPG, NUDT15, CDC7, ECT2, PIMREG, MGME1, PCLAF, PSMA2, ATAD2, DDX21, USP1, CDKN3, AURKA, EXOSC9, SMC3, PPIA, ZWILCH, KPNA2, BORA, NCAPD2, HMGB2, MIS18A, PTGES3, POC1A, TUBB,
STIL, SYNCRIP, KIFC1, VRK1, GGCT, CKS2, CCNB2, MND1, KNTC1, CDCA2, MIS18BP1, HJURP, KIF24, HSPD1, EXO1, TYMS, TARS1, NCAPH, DIAPH3, CSE1L, KIF22, CBX3, GART, CCT4, KIF18A,
ESCO2, CBX5, HNRNPR, FANCD2, ARHGAP11A, SRSF3, NDC80, NEK2, CCNB1, HAUS1, RACGAP1, DEK, HMGB1, ARL6IP1, KIF11, SINHCAF, LRR1, PSMD14, CIP2A, CSTF1, RUMY2, CCT8, CENPI, KIF18B, AURKB,
CENPL, TMEM106C, CEP55, MSH2, TRIM59, CENPO, FARSB, KIF15, CDC20P1, GEN1, SPDL1, TROAP, CENPF, DSN1, ZWINT, SASS6, CENPQ, PPAT, NEIL3, FBXO5, MTHFD2, XPO1, CDC25C, TTK, PRC1,
CDC25A, SKA1, RAD54B, FEN1, POLQ, BRCA2, EXOSC8, SPC24, SPAG5, ATAD5, DCP2, TOP2A, NUP43, CCNF, SSB, GMNN, DNAJC9, CENPE, PSMB5, PCNA, TRAIP, TPX2, PSRC1, MCM7, HELLS,
KIF2C, GINS1, PSMA4, GTSE1, GINS2, G3BP1, KIF23, ANP32E, ARHGAP19, LDHB, CCDC18, HACD3, MAD2L1, WTAP, PBK, NUF2, CCNA2, NEDD1, WEE1, UBE2T, CHEK1, BRIX1, CDCA5, RFC5, DTL,
PLK1, MMS22L, ESPL1, PTTG1, KIF20A, DEPDC1, MZT1, RAD21, RUMY1, PA2G4, EIF1AX, RDM1, AC010900.2, NPM1, RBMX, FANCM, SAE1, ERCC6L, BIRC5, SUPT16H, HMMR, DSCC1, HMGB3, RAN, CENPK,
MCM4, HAUS6, LIN9, HEATR1, SRPK1, CCT2, PRIM1, CKAP5, CENPN, C4orf46, E2F7, NAA15, CKAP2L, CENPA, RBBP8, PAICS, CLSPN, ANLN, ACTL6A, IQGAP3, XRCC5, MKI67, SHCBP1, TDP1, ORC1,
NAE1, KNL1, TUBG1, TOPBP1, KIF20B, SACK1D, G2E3, NUP155, DLGAP5, NCAPG2, SGO2, HAT1, SRSF10, RUMY4, CKS1B, PLK4, BUB1B, HNRNPF, OIP5, WDHD1, CDC20, PPIL1, ASPM, CCT6A, MCM10,
DHFR, GMPS, CKAP2, TUBA1B, DBF4, DDIAS, RRM1, CDC6, PARPBP, LBR, GLO1, BUB3, RNASEH2A, UBE2C, BUB1, SKA3, DEPDC1B, EZH2, KNSTRN, SMC2, E2F8, ZNF625-ZNF20, RRM2, NDC1
